CREBL2 (Homo sapiens): relations recorded in curated interaction databases

CREBL2 interacts with CREBRF (IntAct/BioGRID) [PMID 32296183]; DDIT3 (IntAct/BioGRID) [PMID 32296183]; DNMT3L (BioGRID) [PMID 24952347]; ELAVL1 (BioGRID) [PMID 19322201]; HNF1A (BIND) [PMID 14988562]; HNF4A (BIND) [PMID 14988562]; HNRNPH1 (BioGRID) [PMID 26760575]; MAX (BIND) [PMID 12808131]; MYC (BIND) [PMID 12808131]; NFE2L2 (IntAct/BioGRID) [PMID 32911434]; PKNOX2 (IntAct/BioGRID) [PMID 32296183]; PRKN (BioGRID) [PMID 35256949]; RSL1D1 (IntAct/BioGRID) [PMID 30021884]; TAF1 (BIND) [PMID 12808131]; UBE2I (BioGRID) [PMID 32296183].